Cancer of Neck
Homo sapiens, DisGeNET, curated associations

UMLS: C0746787
Class: Neoplastic Process

Associated genes (25):
- AREG (amphiregulin): score 0.30; CTD; 1 papers
- BCL2 (BCL2 apoptosis regulator): score 0.30; CTD; 1 papers
- BCL2L1 (BCL2 like 1): score 0.30; CTD; 1 papers
- CEBPA (CCAAT enhancer binding protein alpha): score 0.30; CTD; 1 papers
- CSF3 (colony stimulating factor 3): score 0.30; CTD; 1 papers
- DPYD (dihydropyrimidine dehydrogenase): score 0.30; CTD; 1 papers
- EGFR (epidermal growth factor receptor): score 0.30; CTD; 3 papers
- FAT1 (FAT atypical cadherin 1): score 0.30; CTD; 1 papers
- GPX1 (glutathione peroxidase 1): score 0.30; CTD; 1 papers
- GRP (gastrin releasing peptide): score 0.30; CTD; 1 papers
- MAL (mal, T cell differentiation protein (MAL blood group)): score 0.30; CTD; 1 papers
- MAPK1 (mitogen-activated protein kinase 1): score 0.30; CTD; 1 papers
- MAPK3 (mitogen-activated protein kinase 3): score 0.30; CTD; 1 papers
- RAD51 (RAD51 recombinase): score 0.30; CTD; 1 papers
- RARB (retinoic acid receptor beta): score 0.30; CTD; 1 papers
- STAT6 (signal transducer and activator of transcription 6): score 0.30; CTD; 1 papers
- TGFA (transforming growth factor alpha): score 0.30; CTD; 1 papers
- TYMS (thymidylate synthetase): score 0.30; CTD; 1 papers
- UROD (uroporphyrinogen decarboxylase): score 0.30; CTD; 1 papers
- VEGFA (vascular endothelial growth factor A): score 0.30; CTD; 1 papers
- XRCC3 (X-ray repair cross complementing 3): score 0.30; CTD; 1 papers
- BAP1 (BRCA1 associated deubiquitinase 1): score 0.30; CTD; 1 papers
- TP63 (tumor protein p63): score 0.30; UNIPROT; 0 papers
- APOBEC3B (apolipoprotein B mRNA editing enzyme catalytic subunit 3B): score 0.30; CTD; 1 papers
- PRAME (PRAME nuclear receptor transcriptional regulator): score 0.30; CTD; 1 papers
